# sequestering of bmp in extracellular matrix

Organism: Homo sapiens
Source: Harmonizome dataset GO Biological Process Annotations 2015
Set type: biological process

Confining a bone morphogenetic protein (BMP) to the extracellular matrix (ECM), such that it is separated from other components of the signaling pathway, including its cell surface receptor. Bone morphogenetic proteins (BMPs) are secreted as homodimers, non-covalently associated with N-terminal pro-peptides, and are targeted to the extracellular matrix through interaction with matrix proteins. (Gene Ontology, GO_0035582)

Genes (2):
- CER1 (cerberus 1, DAN family BMP antagonist)
- FBN1 (fibrillin 1)

Link: http://amigo.geneontology.org/amigo/term/GO:0035582
